Organism: Mus musculus
Source: UniBind robust binding sites (part 2 of 5)
Method: ChIP-seq peaks with a well-placed motif match, within 1000 bases of a transcription start site; from most of the collection's experiments

Genes with a site, most supported first, continued:
ENSMUSG00000093162, Zfand4, Hnrnpf, Cd4, Cracr2a, Klrk1, Gpr19, 2810454H06Rik, Ppp6r1, Gm44878, Ssc5d, Zfp954, Chmp2a, Nop53, ENSMUSG00000093249, Calm3, Ppp1r37, Tomm40, Gm53033, Gsk3a, Sertad3, Map4k1, Eif3k, Gm12758, ENSMUSG00000086526,
Gm45628, Gm44718, Mtmr10, Gm45212, 4833412C05Rik, Arrdc4, Ctsc, P4ha3, Tnrc6a, Sbk1, Sephs2, Gm44729, Setd1a, Hmx3, Mgmt, Rassf7, Kcnq1ot1, Gm45592, Gm45555, 2310008N11Rik, 5430403N17Rik, Gm45360, ENSMUSG00000084610, Gm18924, Tmem38a,
Smim7, Mcm5, ENSMUSG00000090732, Lonp2, Hsbp1, A330074K22Rik, Map1lc3b, Zfp317, Fbxl12os, Gm48069, Dnmt1, ENSMUSG00000111856, ENSMUSG00000099025, Rpusd4, Sir2l1, Gm48129, Cenatac, Ube4a, 4931429L15Rik, Gm25558, Poglut3, Csk, Bnip2, Gm38111, Gm50488,
Mapkapk3, Gpx1, Arih2, Ccr1, Ikbkg, Asmt, Snhg6, Ly96, Bend6, Fam168b, Mgat4a, Il1r1, ENSMUSG00000099576, Nab1, Nop58, Icos, Cnppd1, Retreg2, Abcb6, Dnpep, ENSMUSG00000104497, Gm38062, Gm29519, Ptma, Pask,
Ppp1r7, Kdsr, Dsel, Ddx18, Ctse, Tmcc2, Mdm4, Lgr6, ENSMUSG00000104145, Zbtb41, ENSMUSG00000079138, Tor1aip1, Tor1aip2, Sec16b, Gm37052, Gm22357, Gm22489, Hsd17b7, 3110045C21Rik, Gm37065, Apcs, Fbxo28, Tgfb2, Gm37095, ENSMUSG00000111165,
Sesn1, Scml4, Gm35154, Gja1, ENSMUSG00000112267, Itgb2, ENSMUSG00000112623, Cbarp, Dazap1, Oaz1, Zfr2, Nfic, Txnrd1, Gm38560, ENSMUSG00000112326, Hsp90b1, Btg1, ENSMUSG00000055108, Krr1, Gm47480, Tbk1, Ppm1h, Gm36208, Il23a, Rab5b,
Bloc1s1, Eif4enif1, Limk2, Ccdc117, Commd1, Fancl, Vrk2, ENSMUSG00000068314, Rack1, Gm25296, Or2y1, Mrnip, Ube2b, Gm12204, Cdkl3, Gjc2, Srebf1, Aldh3a1, Map2k4, Pik3r6, Borcs6, Gm12306, Kcnab3, Aspa, Dph1,
Mir3971, Dbil5, Gemin4, Glod4, Mrm3, ENSMUSG00000085941, C030013C21Rik, Appbp2, Appbp2os, ENSMUSG00000095969, Col1a1, Sp2, Snora21, Rpl23, Cacnb1, Gm11629, Gm25106, Gm23451, G6pc1, Gm52986, ENSMUSG00000065944, Dnah17, ENSMUSG00000085636, Actg1, ENSMUSG00000093264,
Mir6935, Arhgdia, ENSMUSG00000102881, Gm48210, Gm47375, Hif1a, Wdr89, Syne2, Erh, Slc39a9, Srsf5, ENSMUSG00000112880, Gm47817, Tshr, Cep128, Foxn3, Nrde2, Lgmn, Syne3, ENSMUSG00000103898, Ighv8-7, Cdca7l, 2810429I04Rik, Inhba, ENSMUSG00000082396,
ENSMUSG00000085331, H3c6, H2bc3, H2ac5-ps, Gmnn, Jarid2, Ubqln1, Spata31d1e, Slc71a2, Zfp85, Mctp1, Iqgap2, Gm48684, Plpp1, Mrps30, ENSMUSG00000097411, Oxsm, Top2b, Nr1d2, Arhgef3, Dcp1a, Ncoa4, ENSMUSG00000082475, Traj1, Dad1,
Abhd4, Dpysl2, Ppp3cc, Rictor, Gm10389, Tars1, Sub1, Zhx2, Gm7691, Slc45a4, Dgat1, Lrrc24, Gm22107, Foxred2, Mrtfa, 4930483J18Rik, Srebf2, Gtse1, Slc38a2, Ddx23, Wnt10b, Troap, Gm34284, ENSMUSG00000095635, Smarcd1,
Gm16537, Gm5475, Rarg, Pde1b, Ubald1, Anks3, Dnaaf8, Socs1, Parn, Ube2l3, Tmem191, P2rx6, Lrrc74b, Gm20615, Vps8, Senp5, Nrros, Golgb1, Fbxo40, Gm9968, Ccdc80, ENSMUSG00000095977, Zbtb11, Sod1, Serac1,
Gtf2h5, Dynlt1f, Gm5491, Gm5165, 9530082P21Rik, Rab11fip3, Ilrun, Zfp523, ENSMUSG00000117171, Ccdc167, ENSMUSG00000117434, Brd4, Akap8l, Zfp414, Hspa1b, H2-Q10, Ddr1, ENSMUSG00000086867, Gtpbp2, Tjap1, Mrpl2, Klc4, Cimip3, Plin3, Gm20939,
Gm26682, Osbpl1a, Ammecr1l, Paip2, Gm50163, Ankhd1, Sra1, Hars1, Hars2, ENSMUSG00000086600, 9330117O12Rik, Ndst1, Oacyl, Zfp407, Ndufv1, Rbm4, Mrpl11, Brms1, Kcnk7, ENSMUSG00000043488, Neat1, ENSMUSG00000098986, Nrxn2, Fkbp2, Mark2,
Wdr74, Gcnt1, 4931403E22Rik, D930032P07Rik, ENSMUSG00000117964, Ifit1bl1, ENSMUSG00000117796, Mrpl43, Twnk, Csf2ra, Tubb4b, Sec16a, 0610009E02Rik, Snhg7os, Rexo4, Gm13393, Ttc16, Ptrh1, ENSMUSG00000085087, Gm13448, Lypd6, Ly75, Gm13618, Fastkd1, Dcaf17,
Mettl8, Cwc22, Ttc17, Serf2, Dusp2, Gm14009, Map1lc3a, Rbl1, Oser1, ENSMUSG00000099632, Wfdc11, Pfdn4, Gm16796, Ankrd60, Abhd16b, Mrps28, Zbtb10, Sec62, ENSMUSG00000097786, Gm12532, Gm12534, Slc7a11, Lekr1, Cd1d2, Rusc1,
Shc1, S100a4, S100a5, H3c14, Gm43135, Dram2, Cept1, Ampd2, Rtca, Mcub, Sec24b, ENSMUSG00000104579, ENSMUSG00000106439, Dapp1, Odf2l, Nsmaf, Gm12920, Rngtt, Gm11934, Akirin2, Fam219a, Dnai1, Stx17, Tle1, Mir31,
Gm12709, Mir761, Ttc39a, Ttc39aos1, ENSMUSG00000082891, Zc3h12a, Thrap3, Ago1, Laptm5, Sesn2, Gpr3, Sfn, Pithd1, Pramel12, Rere, Abcb1b, Gm5106, Rsbn1l, ENSMUSG00000095205, Snhg26, Eif2b4, Snx17, Mrpl33, Fam53a, ENSMUSG00000097271,
Nelfa, Gm42507, Wdr1, Gm7854, Tlr1, Gm24399, Rchy1, Scarb2, Gm43592, Galnt9, Oasl1, Gm13822, Triap1, Gatc, ENSMUSG00000081282, Gm43661, Gtf2h3, Eif2b1, Crcp, Ywhag, Orai2, Iqce, Wipi2, D5Ertd605e, Slc7a1,
ENSMUSG00000107098, 4930505K14Rik, Vps50, Cav2, Trbv13-1, Cul1, ENSMUSG00000052241, Lrrc61, Gpnmb, Skap2, Gm44077, ENSMUSG00000088832, Immt, Gm44771, Polr1a, 1700003E16Rik, Wdr54, ENSMUSG00000108780, Snrnp27, Gm26175, Uba3, Gm20692, Mlf2, Ferry3, Ccnd2,
BC035044, Olr1, Klra2, Ndufa3, Leng9, Dact3, 9330104G04Rik, Gm16184, Zfp109, Cadm4, Phldb3, Lipe, Gm20479, Akt2, Supt5, Zfp27, Hcst, Gm44646, ENSMUSG00000109198, Ap2a1, Irf3, Bcl2l12, Bax, Nomo1, Gm45001,
Zfp710, Blm, Gm45220, Ankrd42, Gm37008, Usp35, Kctd21, Ints4, Xrra1, Spcs2, Gm45380, Anapc15, Trim6, Gm45819, Ctr9, Snord14a, Rps13, Gm44777, Sgf29, 2510046G10Rik, Tlcd3b, Zfp747, Itgax, Mcmbp, 9430038I01Rik,
Cd151, Tspan4, Ctsd, Tpcn2, Arhgef18, Pnpla6, Timm44, Tnfsf13b, ENSMUSG00000085573, ENSMUSG00000098322, Gpat4, ENSMUSG00000103925, Gm45412, Ppp2cb, ENSMUSG00000049476, Casp3, ENSMUSG00000109697, Uba52, Ankle1, Gm45449, Adgrl1, ENSMUSG00000003812, Nup93, Ciapin1, Coq9,
ENSMUSG00000110661, Vac14, Mon1b, Cdyl2, Gm28324, Tcf25, 4732419C18Rik, Gm45866, Gm15775, ENSMUSG00000074026, Gm25791, Gm24455, Gm24299, ENSMUSG00000106649, Chordc1, Slc37a2, Gm48081, Ubash3b, Hinfp, Atp5mg, ENSMUSG00000099213, Prmt2ip, Ppcdc, Hexa, Larp6,
Aph1b, Gm47047, Slc9a9, Ip6k1, 4930535L15Rik, 4930447F24Rik, Usp19, Prkar2a, Ip6k2, Tmie, Pdcd6ip, Gm47950, ENSMUSG00000111398, Nktr, Tfe3, Ints6l, ENSMUSG00000089177, Irak1, Mir5132, Il2rg, ENSMUSG00000092463, Ercc6l, P2ry10, Tlr7, ENSMUSG00000101059,
Rrs1, Snord87, Khdc1c, Gm38157, ENSMUSG00000092553, Snord89, Tgfbrap1, AI597479, Gm37863, ENSMUSG00000099719, Acadl, Ptprn, Farsb, Dock10, Armc9, Arl4c, Tmem177, Gm28857, ENSMUSG00000086706, Rassf5, Slc45a3, Gm29103, Gm26979, Rgs2, Gm7266,
Gm37731, Zbtb37, Gas5, Gm26224, Gm37634, Gm32391, Uck2, ENSMUSG00000102909, Kmo, Gm37306, Fbxo30, Ltv1, Gm20125, Ccdc28a, ENSMUSG00000096977, Gm48546, Epb41l2, Gm47834, Hint3, ENSMUSG00000111358, Cep57l1, Sim1, Ppa1, Pttg1ip, Apc2,
Gm15124, Gm15123, Apba3, Pip5k1c, Zfp873, Glipr1, Thap2, Il22, Shmt2, Stat6, Ikzf4, Pold2, ENSMUSG00000085772, Ublcp1, Timd2, Or2y1f, Maml1, Trappc2b, Tcf7, LOC118567943, Gm2a, G3bp1, Cnot8, ENSMUSG00000087347, Trim11,
2310058D17Rik, Or2b11, Trim16, Senp3, Tnfsf13os, Dvl2, Rpa1, Smyd4, Suz12, E230016K23Rik, Aatf, ENSMUSG00000069785, Rnft1, Rad51c, Tex14, Eme1, Snx11, Rara, Rab5c, Stat5b, Atp6v0a1, Rpl27, Mettl2, Cep95, Psmd12,
Gm11693, Eif4a3, Slc38a10, Pycr1, Dnmt3aos, ENSMUSG00000084597, 5033421B08Rik, Gm49327, Gm47705, Dld, Dock4, Zfp277, Rps29, ENSMUSG00000099021, ENSMUSG00000105788, ENSMUSG00000106279, ENSMUSG00000095776, Atl1, Map4k5, Tmx1, Frmd6, ENSMUSG00000113900, Pals1, Zfyve26, Cox16,
Fam161b, Coq6, Fcf1, Arel1, Fos, 1700064M15Rik, Vrk1, Gm15208, Setd3, Ighj1, Ighd4-1, Sp4, Psma2, Mrpl32, Vps41, Trgj4, Gm11335, H4c8, Cage1, ENSMUSG00000103789, Mcur1, Cap2, ENSMUSG00000114752, Cks2, Gm49393,
Gm47588, Cdc14b, 1810034E14Rik, Msh3, Dhfr, Fcho2, Gm807, Smim15, Depdc1b, ENSMUSG00000090358, Gm3226, Pdhb, Ngly1, Gng2, Dnajc9, Ap3m1, Adk, Nisch, Mapk1ip1l, Traj21, Traj20, Traj19, Traj7, Or6e1, Ipo4,
Gm49299, Elp3, Ptk2b, Gm16409, 4930431P22Rik, Gm49001, Gm48959, Naa16, Pcdh17, Gm20957, Otulin, Angpt1, ENSMUSG00000097805, Emc2, Gm10373, Aco2, Phf5a, ENSMUSG00000116157, Ttll12, Ppp6r2, Gm49475, Galnt6, I730030J21Rik, Itga5, Txndc11,
Ube2v2, Polr2h, Eif4a2, St6gal1, Pak2, Cstdc4, Pla1a, Trmt10c, Nit2, ENSMUSG00000097896, 4930453N24Rik, Zfp654, Hspa13, Tfb1m, 1700102H20Rik, Pkd1, Mrps34, ENSMUSG00000117263, ENSMUSG00000087693, Trp53cor1, Ppil1, Gm50068, Hsf2bp, H2-K1, Ddx39b,
Gm22589, Rnf39, Mea1, Klhdc3, Sema6b, Dus3l, Fbxl17, Dreh, Txndc2, Rab12, Lclat1, Fez2, Srsf7, Ttc39d, Ppm1b, Usp14, Hspa9, Csnk1g3, Gm22597, Pola2, Ppp1r14b, Naa40, Tmem138, Cyb561a3, Ms4a6b,
Psat1, ENSMUSG00000117711, ENSMUSG00000114443, Papss2, ENSMUSG00000087783, Entpd1, Wbp1l, As3mt, Gpam, ENSMUSG00000118099, Gfra1, Gm13219, Gm37343, Acbd5, Glt6d1, Surf6, Ddx31, Gtf3c4, Med27, Rapgef1, Cercam, Lhx6, Gm44063, 1700057H21Rik, Arl5a,
A430018G15Rik, Gcg, Gm37747, Atf2, Ift70a1, 4930440I19Rik, Mdk, Dgkz, ENSMUSG00000083495, Mapkbp1, Gm28042, Jmjd7, Cops2, Galk2, Usp50, Ap4e1, Zfp661, Gm14010, Ptpra, Gpcpd1, Tasp1, Pxmp4, Ncoa5, Rnf114, Spata2,
Cebpb, Nfatc2, Rbm38, Tpd52l2, Hps3, Atp11b, Mccc1, Mccc1os, Bbs7, Bltp1, Gm42751, Rab33b, Gm38160, Gm38288, ENSMUSG00000102677, Gm35584, Gm24150, Gatb, ENSMUSG00000085527, Cct3, Tsacc, Zbtb7b, Adar, Prune1, Arnt,
Tars2, Mrps21, H2ac21, Gm15444, ENSMUSG00000106431, H2ac18, Gm20634, ENSMUSG00000105610, Lix1l, Ptpn22, Gm43097, Sec24d, Rpl34, Gm42997, Aimp1, Tbck, Slc39a8, ENSMUSG00000086123, ENSMUSG00000105671, Gm24728, 4930555A03Rik, Miga1, Cfap418, ENSMUSG00000106355, Pip4p2,
Pnisr, Pnrc1, Rigi, Aqp7, Sec61b, Tmem38b, Rnf183, C630043F03Rik, Junos, Nrdc, Mast2, Med8, Szt2, Yrdc, 1110065P20Rik, Clspn, ENSMUSG00000087575, Iqcc, Ptp4a2, Cnksr1, Maco1, Runx3, ENSMUSG00000086884, Cnr2, Hnrnpr,
Luzp1, Fhad1, Gm23405, Gnb1, Nadk, Mib2, Atad3a, Atad3aos, Acap3, Pusl1, Tnfrsf4, Speer1c, Gm6465, Fgl2, ENSMUSG00000096832, ENSMUSG00000105987, Mapre3, ENSMUSG00000101678, Gtf3c2, Gm43660, Slbp, ENSMUSG00000106834, Sh3bp2, Gm42867, Slc75a1,
Grpel1, 2210406O10Rik, Gm43183, Ncapg, 1600023N17Rik, Sepsecs, Pcdh7, 4932441J04Rik, Tbc1d1, ENSMUSG00000106768, Gm42569, Txk, Rest, Tpst2, Alkbh2, ENSMUSG00000093041, Rbm19, Tmem116, Erp29, Aldh2, Gm42879, Pptc7, Arpc3, Gm15751, Cdk2ap1,
Ubc, Gm10382, ENSMUSG00000072573, Vgf, Zfp113, Adap1, ENSMUSG00000106899, Zfp800, Gm43029, ENSMUSG00000087846, Tmem209, Ssmem1, Wdr91, Cnot4, Rny1, Tra2a, Gm25726, Gm25260, Igkj5, Tlx2, Mthfd2, Bola3, Aak1, Ruvbl1, Foxp1,
Gm44107, Tatdn2, Atg7, Adipor2, Wnt5b, Gm44260, Necap1, Spsb2, Rad51ap1, Clec12a, ENSMUSG00000107839, Irag2, ENSMUSG00000108854, Polr1g, Gm44659, 4732471J01Rik, Egln2, Gmfg, Proser3, Mir9769, Hspb6, Haus5, Gm21982, ENSMUSG00000086184, Uri1,
Zfp619, Snrnp70, Uevld, Tmem86a, Gm45474, ENSMUSG00000109329, Chd2, AU020206, Man2a2, Zfand6, 2610206C17Rik, Picalm, 2310010J17Rik, ENSMUSG00000109171, Lamtor1, Tomt, Pgap2, Or52b4, Tpp1, Nrip3, ENSMUSG00000053081, Usp31, Xpo6, Il27, Cdipt,
Cdiptos, Bckdk, Fam53b, Lsp1, Zfp958, Golga7, ENSMUSG00000110116, ENSMUSG00000110321, Cfap97, Hmgb2, Msmo1, Bst2, Tom1, Gm45822, Yju2b, Get3, Tnpo2, Dhps, ENSMUSG00000110386, Gm31518, Gm22148, Tsnaxip1, Gm47741, Birc2, Maml2,
Phxr4, Izumo1r, Slc36a4, 1810064F22Rik, Gm27201, Gm27163, Srpra, Foxred1, Gm48611, Nlrx1, Bcl9l, Cxcr5, ENSMUSG00000111082, Mpzl2, Stra6, 4930461G14Rik, Pkm, 4933433G08Rik, Gm16759, Map2k1, ENSMUSG00000099310, Cilk1, Mto1, Gm17324, Nt5e,
Plscr2, Nudt16, Poc1a, Iqcf1, ENSMUSG00000089718, Ubp1, Cnot10, Gm49427, Ss18l2, Rbm3, Rbm3os, Gm14493, Bcor, Atp6ap2, Mir718, Gm14846, Gdi1, Klhl15, Snx12, ENSMUSG00000098262, Zdhhc15, ENSMUSG00000084875, Armcx6, Ctps2, Gm1720,
Gm15261, Lypla1, Gm37988, Arfgef1, Il17f, Tmem131, ENSMUSG00000102650, Cracdl, ENSMUSG00000085391, Gm15832, Map4k4, Gm5976, 1700066M21Rik, 4930558J18Rik, Maip1, Tyw5, Gm29596, Fam117b, Ctdsp1, Zfp142, Bcs1l, Gm15180, Ap1s3, Glrp1, Hdac4,
Or6b2, Ankmy1, Hdlbp, Septin2, Sept2, Ing5, Gm29427, Yod1, Il10, Elk4, Gm29257, Gm37368, Adipor1, Elf3, Ddx59, 9230116N13Rik, Gm37632, B3galt2, Ptgs2, Ptgs2os, 2810414N06Rik, Gm15479, Smg7, Tor3a, Gm26685,
Gm37856, Mgst3, Fcgr2b, Ifi206, Ifi214, Psen2, Sde2, Gm37800, Lrp11, 4930598N05Rik, ENSMUSG00000097007, Il20ra, Map7, Traf3ip2, Gm16364, Traf3ip2os1, Gm31992, Cd164, Gm47392, Dnajb12, Vps26a, Rhobtb1, A930033H14Rik, Lss, Ptbp1,
E130317F20Rik, Arhgap45, Abhd17a, Gm29093, Mrpl54, Sirt6, Gm47561, ENSMUSG00000092686, Eea1, ENSMUSG00000112082, Gm34983, Zfc3h1, Mettl1, Eef1akmt3, Ptges3, Gm23182, Osm, Ogdh, Eldr, Commd1b, ENSMUSG00000088010, Ppp4r3b, ENSMUSG00000086725, Il9r, Adra1b,
ENSMUSG00000092889, Clint1, Ifi47, Gm24198, Cdc42se2, Slc36a3os, Alkbh5, Aldh3a2, Ubb, Pik3r5, Eif5a, Ube2g1, Utp6, Zfp207, Heatr6, Tspoap1, Mmd, Gm11521, Tbkbp1, Mrpl45, Mllt6, Ormdl3, Smarce1, Krt16, Gast,
Ifi35, Arl4d, Tmem101, Kif18b, Gm22711, ENSMUSG00000105884, ENSMUSG00000085245, Gm15642, Fam20a, Tsen54, Caskin2, Cbx8, Aatk, Gm26520, Ncoa1, ENSMUSG00000113669, Sh3yl1, Acp1, ENSMUSG00000092931, Gm48237, Bzw2, Ankmy2, Nfkbia, Pnn, Klhl28,
Togaram1, ENSMUSG00000112950, Plekhg3, Mir5135, Acot6, Adck1, Gm5655, Psmc1, Itpk1, Glrx5, ENSMUSG00000088789, ENSMUSG00000113722, Ccnk, Zfp839, Zfyve21, Xrcc3, Tmem179, Ighv14-2, Ighv14-3, Ighv8-1, ENSMUSG00000093765, Tasor2, ENSMUSG00000097009, B3galnt2, AW209491,
Zfp184, Gm11280, ENSMUSG00000104750, Gm11338, H3c3, Wrnip1, Txndc5, ENSMUSG00000114638, Ranbp9, Bicd2, Shc3, Sfxn1, ENSMUSG00000089341, Higd2a, Nop16, Gm47513, Ctsl, Zfp708, Zfp273, ENSMUSG00000077337, Adgrv1, Cetn3, ENSMUSG00000097793, Zcchc9, Gm48579,
Gm18134, Naip1, Srek1, Mocs2, Gm47776, Pelo, Gm10734, Zbtb35, Il3ra, Usp54, Dusp13b, Pde12, ENSMUSG00000096052, Mir7672, Tnnc1, Capn7, Sh3bp5, Ghitm, Lgals3, Naa30, ENSMUSG00000040840, Phf11b, Dleu2, Esco2, ENSMUSG00000114618,
Dock5, Ccar2, Pdlim2, ENSMUSG00000115002, Gpalpp1, Nufip1, ENSMUSG00000092774, ENSMUSG00000115450, Tdrd3, ENSMUSG00000088749, Oxr1, Ntaq1, Ndufb9, Tatdn1, Gm7086, Cyrib, Phf20l1, Ccn4, Arc, Naprt, Apol7e, Tnrc6b, Rbx1, Poldip3, Rnu12,
Gm46495, 5031439G07Rik, Gm49539, Celsr1, Cerk, ENSMUSG00000086424, Sco2, Gm25999, Gm49458, Atf1, Pou6f1, Krt6b, Tarbp2, ENSMUSG00000084304, Ntan1, ENSMUSG00000099314, Mpv17l, Pdxdc1, Snai2, Yars2, Ypel1, Ess2, Abcf3, Gm15760, Lsg1,
Pigz, Gm49731, Gm10913, Csta3, Casr, ENSMUSG00000116945, Ildr1, ENSMUSG00000095395, ENSMUSG00000105863, Tmem39a, Abhd10, ENSMUSG00000097876, Nsun3, Mrpl39, Paxbp1, 4931406G06Rik, Smim11, Dynlt1b, ENSMUSG00000116644, T2, Wtap, Fam120b, Prss22, Amdhd2, E4f1,
Noxo1, Gfer, Nme3, Wdr24, Wdr90, Ergic1, Crebrf, ENSMUSG00000116414, Gm50051, Tsbp1, ENSMUSG00000082103, Rnf5, Dxo, Whr1, Zbtb12, Vars1, ENSMUSG00000092368, Tfeb, Gm49902, Lpin2, Lbh, E330032C10Rik, Fam98a, Heatr5b, ENSMUSG00000092549,
Gm1976, Gm6225, Lyzl1, Mib1, Galnt1, ENSMUSG00000091561, Sft2d3, Fam53c, Gm38182, Gm29994, Dele1, 1700086O06Rik, Yipf5, Camk2a, ENSMUSG00000118163, Gm22567, Seh1l, Gm26910, Elac1, Gm50209, Nfatc1, Gm10524, Zfp236, Gm50416, Ehbp1l1,
Gm16538, Gm37376, Ints5, Gm8369, ENSMUSG00000100529, Dock8, Rnls, Frat2, Dnmbp, Tlx1, Nt5c2, Add3, Gm50394, Zfp950, Taf3, Gm36932, Gm37520, Cacnb2, Nsun6, Commd3, 4930426L09Rik, Pip4k2a, Arhgap21, Gm13375, Gad2,
Arrdc1, Dph7, Npdc1, Surf2, Surf1, Adamts13, Gm37169, Psmd5, Hc, Gm35202, Mmadhc, Gm13483, Rbms1, Scn3a, Dlx2, Gm14426, Gm22606, Zc3h15, ENSMUSG00000091037, Iftap, Fbxo3, 4931422A03Rik, Thbs1, Gm13986, Disp2,
Ino80, Capn3, Tmem62, ENSMUSG00000105465, Slc30a4, Anapc1, Zc3h8, Gins1, 4930556L07Rik, Csnk2a1, Rbck1, Sox12, Procr, Rbm39, Cnbd2, ENSMUSG00000084113, Ralgapb, Dhx35, Gm25561, Serinc3, 0610039K10Rik, Cse1l, Gm20490, Rab22a, Ppp4r1l-ps,
Gnas, Nelfcd, Prelid3b, Helz2, Tnik, ENSMUSG00000106584, Anxa5, 1810062G17Rik, Mir7009, Fgf2, Gm42920, Larp1b, Mgst2, Tsc22d2, Gpr87, Ccnl1, Gm37305, Etfdh, 4930579G24Rik, Snord73a, Gm23025, Etv3, Prcc, Crabp2, Krtcap2,
Trim46, Dpm3, Gm15417, Pygo2, Hax1, Gm19710, Chd1l, Gm43075, Magi3, Or11i1, Gm12500, Gm43005, Lef1, Cenpe, Prkacb, Zfp292, Gm24837, Rpp25l, Grhpr, Alg2, Hdhd3, Kdm4c, ENSMUSG00000085482, Plin2, Ifna14,
Gm49884, Lrp8, Lrp8os3, Cc2d1b, Gm12743, Stil, Mknk1, Ccdc163, Mmachc, Hectd3, Eri3, Ipo13, Ybx1, Gm37817, Trappc3, Pef1, Ptpru, ENSMUSG00000083368, Ythdf2, Ppp1r8, Srsf10, Pla2g2e, Otud3, Arhgef10l, Kif1b,
Lzic, Nmnat1, Pik3cd, Nol9, Tas1r1, Tnfrsf25, Isg15, Gm42435, Kmt2e, Nub1, Gm4961, ENSMUSG00000106229, Slc4a1ap, Supt7l, Gm43852, Rnf4, Mir7036b, Cpeb2, ENSMUSG00000029089, Smim20, Dthd1, Nipal1, Gm42733, ENSMUSG00000107272, Snora26,
Dancr, Gm43416, Aasdh, Polr2b, Noa1, Cenpc1, Ankrd17, Bmp2k, Ptpn13, Mmab, Mvk, Pxn, 4933424N20Rik, Gm43785, ENSMUSG00000086847, P2rx4, Gm43684, Mphosph9, Mtrfr, Septin14, Psph, Cldn4, Styxl1, Mdh2, Lrwd1,
Alkbh4, Fis1, Mepce, Mafk, Zdhhc4, ENSMUSG00000089889, Fam220a, Smim10l3, Mir7039, Arpc1b, Ubl3, Bet1, Ica1, ENSMUSG00000098567, ENSMUSG00000098874, Fam3c, Ubn2, Rny3, ENSMUSG00000108117, Gimap9, Osbpl3, Tax1bp1, Gm43966, Cpvl, Gm44202,
Cct7, Tprkb, Nat8f1, 4930553P18Rik, Pcbp1, ENSMUSG00000107458, Edem1, Jagn1, Pparg, Mkrn2, Tmem40, Mbd4, Ift122, ENSMUSG00000118520, Kdm5a, Gm16567, ENSMUSG00000106843, Gm47861, Klre1, Klrc2, Lockd, Med21, Tsen34, Mboat7, Sbk3,
Zfp28, Rps5, Ppp1r13l, Clptm1, Zfp94, Bckdha, Exosc5, Ltbp4, Map3k10, Plekhg2, Mrps12, Sars2, Zfp568, Gm44872, Gys1, Ruvbl2, Ube3a, Selenos, Gm45081, Pgpep1l, Fam169b, Mctp2, Unc45a, Tmem126b, Gm15416,
Gm44590, Emsy, Gm33882, Ppme1, C2cd3, Trim30a, Gm45885, Mrpl17, Gm23100, Gm45615, Coq7, Vps35l, ENSMUSG00000108979, Zfp696, Tacc2, Chst15, Gm15582, Lrrc27, Stk32c, Gm45328, Inpp5a, Pnpla2, Prr33, Tspan32os, Gm7461,
Gm6410, Ap3m2, ENSMUSG00000054822, Adam9, Tm2d2, Wrn, Purg, Pcm1, Lrp2bp, Ankrd37, Neil3, Myo9b, Haus8, Hsh2d, Gm45714, Gm45538, Gm45778, Calr, ENSMUSG00000087685, Rnaseh2a, Prdx2, Thsd8, Or7c19, Snx20, Aktip,
Crnde, Cfap20, Fbxl8, Elmo3, Zdhhc1, Psmb10, Gm45900, Dhx38, Gm23677, Gcsh, Necab2, Hsdl1, Fbxo31, Birc3, Ccdc82, Pin1, Ldlr, ENSMUSG00000097155, Spc24, Plppr2, Gm16164, Gm18586, Oaf, Gm30373, Gm48719,
Sik3, Nxpe1-ps, Usp28, Bco2, Il18, Mir34b, Mir34c, Gm47828, Zc3h12c, Commd4, ENSMUSG00000052143, Tle3, 2300009A05Rik, Snapc5, Rab11a, Dennd4a, Zfp609, Mapk6, Lrrc1, ENSMUSG00000099094, Htr1b, Gm37307, Syncrip, Mthfs, Gm24200,
Gm7364, Cep63, Anapc13, Cdv3, Dnajc13, Gm37612, Rbm6, 4921523L03Rik, Wdr6, Cdc25a, Nbeal2, Mlh1, Gm31410, Exog, 4930516B21Rik, Ano10, Abhd5, Tmem42, Gm9856, Gm49323, Lztfl1, Syp, Praf2, Syn1, Zfp300,
Sh2d1a, Arhgef6, Fam3a, Gab3, Dmd, Pcyt1b, Gm14848, Nxf7, Kdm5c, Sh3kbp1, Ddx3y, Lactb2, Eloc, D030040B21Rik, Efhc1, Zfp451, Kansl3, Poglut2, Bivm, Gm18800, Mob4, Clk1, Bmpr2, Cyp20a1, ENSMUSG00000088973,
ENSMUSG00000086836, Ccnyl1, 2810408I11Rik, ENSMUSG00000093843, Rpl37a, Acsl3, Utp14b, Ugt1a7c, Ugt1a6b, Gm38130, Dusp28, Tsn, Mgat5, Zranb3, R3hdm1, Lct, Ikbke, Etnk2, Klhl12, Gm37935, Ppp1r12b, Kif21b, Gm15850, Gm5833, ENSMUSG00000100954,
Gm29282, Mrps14, Gm24988, Gm37638, ENSMUSG00000066752, Gorab, ENSMUSG00000103383, 1700029M03Rik, Rcsd1, Pou2f1, Gm26665, Ppox, Slamf9, Ifi213, Ifi202b, Cox20, ENSMUSG00000086350, ENSMUSG00000096474, Gm38293, ENSMUSG00000081214, ENSMUSG00000094807, Disp1, Sertad4, Gm48614, Gm31904,
Gm37299, ENSMUSG00000091367, ENSMUSG00000110938, Gm33056, ENSMUSG00000110958, E030030I06Rik, ENSMUSG00000097705, ENSMUSG00000097352, Mir7663, Tbpl1, LOC139637970, Gm18507, Gm47693, Rev3l, Gtf3c6, ENSMUSG00000065870, Snord3a, Amd1, Zbtb24, Foxo3, Gm48065, Gcc2, Lims1, Gm23058, ENSMUSG00000091184,
Vsir, Prf1, ENSMUSG00000048185, Gm31763, Gm32515, Ipmk, Pofut2, Gm10941, Sumo3, Gm49325, Agpat3, Med16, ENSMUSG00000095023, Gpx4, Gm4799, Tcp11l2, Cry1, Abtb3, 1810014B01Rik, Washc3, Mir7688, Ndufa12, Tmcc3, Gm33543, Lum,
Atp2b1, Phlda1, Mars1, Nab2, Esyt1, Tmem198b, ENSMUSG00000081208, Rnf185, 8430429K09Rik, Mir3060, Cnrip1, Etaa1, ENSMUSG00000086468, Rab1a, ENSMUSG00000085665, Acyp2, Nsg2, Ubtd2, ENSMUSG00000083017, Trim41, Or2v1, ENSMUSG00000082116, Tbc1d9b, ENSMUSG00000086395, Slc22a5,
Csf2, Sh3bp5l, Gm12258, H3f4, Mrpl55, 2610507I01Rik, Rasd1, Top3a, Smcr8, Tmem11, Tvp23b, Mir744, Gm12303, Slc25a35, Aurkb, ENSMUSG00000088787, 9130213A22Rik, Aloxe3, Eif4a1, Gps2, Med31, 4930563E22Rik, Mir22, ENSMUSG00000109715, Mir7653,
Ccnq, Rffl, Slfn8, Slfn14, Wfdc21, Gm11505, Akap1, Gm22534, Tob1, Mycbpap, Slc35b1, Gm29477, Osbpl7, Gm11574, Gm11592, Cdc6, Krtap4-16, Cnp, Mlx, Psmc3ip, ENSMUSG00000065820, Arf2, Cdc27, Ern1, ENSMUSG00000086733,
Cog1, Gm25364, Trim65, Prpsap1, ENSMUSG00000098792, Sec14l1, Tmc8, Syngr2, Gm20708, Baiap2, Gm11767, Tepsin, Ndufaf8, Cybc1, Fn3krp, Adcy3, Wdcp, Atad2b, Odc1, Trappc12, Gm25408, 9130015A21Rik, Pcnx4, Mnat1, Zbtb25,
Zbtb1, Synj2bp, Sipa1l1, Acyp1, Sptlc2, Gm48296, Gm26912, Gm48630, ENSMUSG00000102301, ENSMUSG00000104452, Tubal3, Klf6, Cdk13, H3c10, H2ac14-ps, H2bc14, Abt1, ENSMUSG00000113440, Btn1a1, Btn2a2, H2ac10, ENSMUSG00000105109, H3c8, ENSMUSG00000105874, Uqcrfs1,
Irf4, Prpf4b, ENSMUSG00000113170, Cdyl, Dsp, Bloc1s5, Gm47400, Sirt5, Dtnbp1, Fam8a1, Nhlrc1, A930002C04Rik, Zfp169, ENSMUSG00000053181, Gm37872, 4833439L19Rik, Gm15911, Platr25, Gm47603, Gm47387, Gm28557, Rslcan18, Zfp459, Zfp738, ENSMUSG00000113790,
Slc12a7, ENSMUSG00000090004, Ell2, ENSMUSG00000114125, ENSMUSG00000089827, Homer1, Poc5, Gcnt4, Mccc2, Ocln, Trappc13, Trim23, Shld3, Ercc8, Ndufaf2, ENSMUSG00000088991, Il6st, A430090L17Rik, Rpp14, Anxa7, Camk2g, Gm30108, ENSMUSG00000077797, Gm24916, Bmpr1a,
Gm49024, Atg14, Trav12-2, Trav5-2, Traj22, Oxa1l, Ripk3, Sdr39u1, Fgf9, Phf11a, Nup58, Ebpl, ENSMUSG00000097997, ENSMUSG00000098626, Gm4240, Slc39a14, Xpo7, Diaph3, Uchl3, Gm17066, Ndfip2, Tgds, Gpr18, Pcca, Rpl37,
Rida, Pop1, Polr2k, Rrm2b, ENSMUSG00000115249, Gm22353, Ubr5, Slc25a32, Dcaf13, Zhx1, Gm29394, ENSMUSG00000115062, Sqle, Asap1, Gm28069, Hgh1, Adck5, Gm36738, Triobp, Eif3l, Apobec3, ENSMUSG00000088219, Sgsm3, Smdt1, Nfam1,
ENSMUSG00000116491, Brd1, Rhebl1, ENSMUSG00000116182, Tmt1a, Slc4a8, Krt86, Soat2, Pcbp2, Atp5mc2, Mir688, Cbx5, Hnrnpa1, Naa60, Gm20695, Cdip1, Snx29, Marf1, Prkdc, Mcm4, Crkl, Lztr1, Klhl6, Map3k13, 1300002E11Rik,
C730014E05Rik, Rtp4, Gm24879, Lmln, Dtx3l, Csta2, Cd86, Eaf2, Gm49599, Lrrc58, BC016579, Nxpe3, Tomm70a, Rbm11, Gm45029, Son, Gart, Itsn1, Cryzl1, Atp5po, ENSMUSG00000087190, ENSMUSG00000098733, 3300005D01Rik, Mpc1, Sft2d1,
4930506C21Rik, Gm49987, Flywch1, Gm16275, Gm50070, Zfp598, Eme2, Decr2, Fam234a, Cuta, Nudt3, Gm49741, ENSMUSG00000098994, BC004004, Zfand3, U2af1, Pglyrp2, Zfp101, Ndufa7, Rps28, ENSMUSG00000092512, AA388235, ENSMUSG00000092415, Fkbpl, Gm20461,
Csnk2b, Gpank1, Nrm, Ppp1r18, Trim26, Cenpq, Mmut, Slc29a1, Ccnd3, Plcl2, Chaf1a, Uhrf1, Ptprs, Safb2, Safb, Man2a1, Ttc27, Atl2, Dhx57, Dync2li1, Gm49969, Npc1, Rnf138, ENSMUSG00000092124, Snora74a,
ENSMUSG00000104863, C330008A17Rik, Slc35a4, Apbb3, Cd14, ENSMUSG00000065145, Dcp2, Zfp608, Gm4221, Gm50283, Grpel2, 1500015A07Rik, Gm50368, Cxxc1, Dym, Hdhd2, Ark2n, Haus1, Atp5f1a, Slc66a2, Aldh3b1, Clcf1, ENSMUSG00000117873, Dpp3, Klc2,
ENSMUSG00000117710, Efemp2, ENSMUSG00000098543, Ppp2r5b, Atg2a, Atl3, Polr2g, Vps37c, ENSMUSG00000099757, ENSMUSG00000086213, A930007I19Rik, Trpd52l3, Gm50239, Rpp30, Gm32081, Fgfbp3, Kif11, Tctn3, Ubtd1, Slf2, Kazald1, Pdcd11, Atp5mk, Gsto1, Mxi1,
Dclre1a, Nhlrc2, 4930449E18Rik, Gm50440, Prdx3, Rpp38, Gata3, Gm13256, ENSMUSG00000103570, Prkcq, Pfkfb3, Stam, Stamos, Mir511, Gm38257, Skida1, Il1rn, Traf2, Bmyc, Slc2a6, Brd3os, Endog, Ier5l, Fnbp1, Uck1,
Eeig1, Sh2d3c, Tor2a, ENSMUSG00000085599, Cntrl, Strbp, ENSMUSG00000085201, Mir181a-2, Mir181b-2, Stam2, ENSMUSG00000084938, 4930555B11Rik, Gm13546, Ssb, Slc25a12, Hsd17b12, Cstf3, Meis2, Bub1b, Rad51, Dnajc17, Zfyve19, Spint1, Rpap1, Ppip5k1,
Duoxa2, Duox2, Gm14086, Gatm, ENSMUSG00000086416, ENSMUSG00000089480, Ciao1, Tmem127, Mrps5, Ttl, ENSMUSG00000087151, Gm14029, Vps16, Pced1a, ENSMUSG00000077004, Ddrgk1, Pank2, Mkks, Slx4ip, Gm56450, Snx5, Mgme1, Dtd1, Xrn2, Zfp1001,
Apmap, Defb20, Tpx2, Mapre1, E2f1, 2310005A03Rik, Cep250, Tgif2, Actr5, Ttpal, Acot8, Zswim3, Elmo2, A530013C23Rik, Gm14618, Armc1, Tbl1xr1, Skil, Actl6a, ENSMUSG00000098254, Il2, Cetn4, Gm43439, Gm20755, Rnf13,
Aadacl2fm3, Shox2, Rsrc1, Glrb, Tmem154, Rps3a1, Gm37933, Gpatch4, Iqgap3, 1700113A16Rik, Tmem79, Efna1, S100a10, Tdrkh, Mrpl9, Oaz3, Zfp687, ENSMUSG00000085956, Ensa, Gm43554, Bcl9, Gm43244, Gm33866, Sike1, Dennd2c,
Gm43065, Wdr77, Dennd2d, Ahcyl1, Gstm5, 4933431E20Rik, Tmem167b, S1pr1, 1700061I17Rik, Alg14, Pde5a, Gm22713, Snora24, ENSMUSG00000104960, Ppa2, Gm43254, Gm42567, Ube2d3, 4930539J05Rik, 1110002E22Rik, Stpg2, Ctbs, Fubp1, Dnajb4, Zzz3,
Srsf11, Penk, ENSMUSG00000085996, Plekhf2, Rmdn1, Bach2, Sigmar1, Ccl27a, Vcp, Pigo, Shb, Gm12434, Rnf20, Gm12538, Ptgr1, Psip1, Jun, Fggy, Patj, Pgm1, Dnajc6, Gm17662, Ndc1, Tut4, Atpaf1,
Nsun4, Lrrc41, Uqcrh, Kdm4a, Cap1, Pabpc4, Gm12915, Mnmip1, Gm23845, Epb41, ENSMUSG00000070717, ENSMUSG00000077323, Gm28872, Gm25270, Ubxn11, Cep85, Zfp593, Srrm1, Pnrc2, Hmgcl, Eloa, ENSMUSG00000059291, Cdc42, Cplane2, Casp9

Transcription factor: Batf (basic leucine zipper transcription factor, ATF-like)
